# inositol trisphosphate kinase activity

Organism: Homo sapiens
Source: Harmonizome dataset GO Molecular Function Annotations 2015
Set type: molecular function

Catalysis of the reaction: inositol trisphosphate + ATP = inositol tetrakisphosphate + ADP. (Gene Ontology, GO_0051766)

Genes (8):
IP6K1, IP6K2, IP6K3, IPMK, ITPK1, ITPKA, ITPKB, ITPKC

Link: http://amigo.geneontology.org/amigo/term/GO:0051766
